cellular response to interleukin-12
Homo sapiens, miEAA, miRPathDB GO Biological process mature

microRNAs (22):
hsa-miR-224-5p, hsa-miR-23b-3p, hsa-miR-668-3p, hsa-miR-422a, hsa-miR-524-5p, hsa-miR-206, hsa-miR-378b, hsa-miR-133b, hsa-miR-615-3p, hsa-miR-4638-3p, hsa-miR-651-3p, hsa-miR-1-3p, hsa-miR-30c-5p, hsa-miR-16-5p, hsa-miR-378a-3p, hsa-miR-15b-5p, hsa-miR-625-3p, hsa-miR-23a-3p, hsa-miR-200b-3p, hsa-miR-129-1-3p, hsa-miR-200c-3p, hsa-miR-133a-3p
